Organism: Homo sapiens
Source: miEAA, miRTarBase mature

microRNAs (3):
hsa-miR-155-5p, hsa-miR-186-5p, hsa-miR-375-3p

microRNA set: COG2
